Organism: Danio rerio
Source: Gene Ontology annotations
Aspect: biological process
Evidence codes: IMP mutant phenotype

Genes annotated directly (1):
- pdgfra (platelet-derived growth factor receptor, alpha polypeptide): acts upstream of or within, IMP PMID:28167492

GO term: cardioblast cell midline fusion
The attachment of cardiac progenitor cells to one another that contributes to the formation of the heart rudiment.
Identifier: GO:0003317
Synonyms: cardiac progenitor cell midline fusion
Parent terms: is a homotypic cell-cell adhesion; is a cell adhesion involved in heart morphogenesis; part of heart rudiment formation
